Phenotype: Cone-shaped epiphysis
Species: Homo sapiens
Database: Human Phenotype Ontology gene annotations
Description: Cone-shaped epiphyses (also known as coned epiphyses) are epiphyses that invaginate into cupped metaphyses. That is, the epiphysis has a cone-shaped distal extension resulting from increased growth of the central portion of the epiphysis relative to its periphery.
Identifier: HP:0010579
Synonyms: Cone-shaped end part of bone; Cone-shaped epiphyses; Coned epiphyses
Parent terms: is a Abnormal epiphysis morphology
Child terms with annotated genes: Cone-shaped distal radial epiphysis (1); Cone-shaped epiphyses fused within their metaphyses (1); Cone-shaped metacarpal epiphyses (5); Cone-shaped capital femoral epiphysis (2); Phalangeal cone-shaped epiphyses (33)

Genes with this phenotype in their diseases (66):
- ADAMTSL2 (ADAMTS like 2): geleophysic dysplasia 1 (OMIM:231050, 5/8)
- ATR (ATR checkpoint kinase): Seckel syndrome (ORPHA:808, frequent)
- ATRIP (ATR interacting protein): Seckel syndrome (ORPHA:808, frequent)
- BMPR1B (bone morphogenetic protein receptor type 1B): Brachydactyly type C (ORPHA:93384, frequent); Brachydactyly type A1 (ORPHA:93388, frequent)
- CDC42BPB (CDC42 binding protein kinase beta): Chilton-Okur-Chung neurodevelopmental syndrome (OMIM:619841, 1/14)
- CENPE (centromere protein E): Seckel syndrome (ORPHA:808, frequent)
- CEP120 (centrosomal protein 120): Jeune syndrome (ORPHA:474, frequent)
- CEP152 (centrosomal protein 152): Seckel syndrome (ORPHA:808, frequent)
- CEP164 (centrosomal protein 164): Senior-Loken syndrome (ORPHA:3156, occasional)
- CEP290 (centrosomal protein 290): Senior-Loken syndrome (ORPHA:3156, occasional)
- CEP295 (centrosomal protein 295): Seckel syndrome (ORPHA:808, frequent)
- CEP63 (centrosomal protein 63): Seckel syndrome (ORPHA:808, frequent)
- COMP (cartilage oligomeric matrix protein): Pseudoachondroplasia (ORPHA:750, occasional)
- CPAP (centrosome assembly and centriole elongation protein): Seckel syndrome (ORPHA:808, frequent)
- CSPP1 (centrosome and spindle pole associated protein 1): Joubert syndrome with Jeune asphyxiating thoracic dystrophy (ORPHA:397715, occasional)
- DNA2 (DNA replication helicase/nuclease 2): Seckel syndrome (ORPHA:808, frequent)
- DYNC2H1 (dynein cytoplasmic 2 heavy chain 1): Jeune syndrome (ORPHA:474, frequent); asphyxiating thoracic dystrophy 3 (OMIM:613091)
- DYNC2I1 (dynein 2 intermediate chain 1): Jeune syndrome (ORPHA:474, frequent)
- DYNC2I2 (dynein 2 intermediate chain 2): Jeune syndrome (ORPHA:474, frequent)
- DYNC2LI1 (dynein cytoplasmic 2 light intermediate chain 1): Jeune syndrome (ORPHA:474, frequent); short-rib thoracic dysplasia 15 with polydactyly (OMIM:617088, 2/2)
- FBN1 (fibrillin 1): geleophysic dysplasia 2 (OMIM:614185); Acromicric dysplasia (OMIM:102370)
- FGF9 (fibroblast growth factor 9): Multiple synostoses syndrome (ORPHA:3237, frequent)
- FGFR3 (fibroblast growth factor receptor 3): Muenke syndrome (ORPHA:53271, frequent)
- GDF5 (growth differentiation factor 5): Brachydactyly type C (ORPHA:93384, frequent); Brachydactyly type A1 (ORPHA:93388, frequent); Multiple synostoses syndrome (ORPHA:3237, frequent)
- GDF6 (growth differentiation factor 6): Multiple synostoses syndrome (ORPHA:3237, frequent)
- GPX4 (glutathione peroxidase 4): Spondylometaphyseal dysplasia, Sedaghatian type (ORPHA:93317, occasional)
- IFT140 (intraflagellar transport 140): Jeune syndrome (ORPHA:474, frequent); Cranioectodermal dysplasia 5 (OMIM:621180, 2/2)
- IFT172 (intraflagellar transport 172): Jeune syndrome (ORPHA:474, frequent)
- IFT54 (intraflagellar transport 54): Senior-Loken syndrome (ORPHA:3156, occasional)
- IFT80 (intraflagellar transport 80): Jeune syndrome (ORPHA:474, frequent)
- IHH (Indian hedgehog signaling molecule): Acrocapitofemoral dysplasia (ORPHA:63446, very frequent); acrocapitofemoral dysplasia (OMIM:607778); Brachydactyly type A1 (ORPHA:93388, frequent)
- INVS (inversin): Senior-Loken syndrome (ORPHA:3156, occasional)
- IQCB1 (IQ motif containing B1): Senior-Loken syndrome (ORPHA:3156, occasional)
- KIAA0586 (KIAA0586): Joubert syndrome with Jeune asphyxiating thoracic dystrophy (ORPHA:397715, occasional)
- KIAA0753 (KIAA0753): Jeune syndrome (ORPHA:474, frequent)
- KNSTRN (kinetochore localized astrin (SPAG5) binding protein): Combined immunodeficiency with facio-oculo-skeletal anomalies (ORPHA:221139, frequent); Roifman-Chitayat Syndrome (OMIM:613328)
- MAP3K7 (mitogen-activated protein kinase kinase kinase 7): cardiospondylocarpofacial syndrome (OMIM:157800, 1/3)
- NIN (ninein): Seckel syndrome (ORPHA:808, frequent)
- NOG (noggin): Multiple synostoses syndrome (ORPHA:3237, frequent)
- NPHP1 (nephrocystin 1): Senior-Loken syndrome (ORPHA:3156, occasional)
- NPHP3 (nephrocystin 3): Senior-Loken syndrome (ORPHA:3156, occasional)
- NPHP4 (nephrocystin 4): Senior-Loken syndrome (ORPHA:3156, occasional)
- NSMCE2 (NSE2 SUMO ligase component of SMC5/6 complex): Seckel syndrome 10 (OMIM:617253); Seckel syndrome (ORPHA:808, frequent)
- NUP85 (nucleoporin 85): Seckel syndrome (ORPHA:808, frequent)
- OFD1 (OFD1 centriole and centriolar satellite protein): Orofaciodigital syndrome type 1 (ORPHA:2750, frequent)
- PCNT (pericentrin): Seckel syndrome (ORPHA:808, frequent); microcephalic osteodysplastic primordial dwarfism type II (OMIM:210720, occasional)
- PDE3A (phosphodiesterase 3A): brachydactyly-arterial hypertension syndrome (OMIM:112410, occasional)
- PDE4D (phosphodiesterase 4D): Acrodysostosis (ORPHA:950, very frequent); PDE4D haploinsufficiency syndrome (ORPHA:439822, frequent); acrodysostosis 2 with or without hormone resistance (OMIM:614613, 4/4)
- PIK3CD (phosphatidylinositol-4,5-bisphosphate 3-kinase catalytic subunit delta): Combined immunodeficiency with facio-oculo-skeletal anomalies (ORPHA:221139, frequent); Roifman-Chitayat Syndrome (OMIM:613328)
- PLK4 (polo like kinase 4): Seckel syndrome (ORPHA:808, frequent)
- POC1A (POC1 centriolar protein A): short stature-onychodysplasia-facial dysmorphism-hypotrichosis syndrome (OMIM:614813)
- PRKAR1A (protein kinase cAMP-dependent type I regulatory subunit alpha): Acrodysostosis (ORPHA:950, very frequent)
- PTBP1 (polypyrimidine tract binding protein 1): STAD syndrome (OMIM:621495, 4/4)
- RBBP8 (RB binding protein 8, endonuclease): Seckel syndrome (ORPHA:808, frequent)
- RBSN (rabenosyn, RAB effector): Kariminejad neurodevelopmental syndrome (OMIM:620937, 1/1)
- RSPRY1 (ring finger and SPRY domain containing 1): Progressive spondyloepimetaphyseal dysplasia-short stature-short fourth metatarsals-intellectual disability syndrome (ORPHA:457395, very frequent)
- SDCCAG8 (SHH signaling and ciliogenesis regulator SDCCAG8): Senior-Loken syndrome (ORPHA:3156, occasional)
- SHOX (SHOX homeobox): Léri-Weill dyschondrosteosis (ORPHA:240, very frequent)
- SMAD4 (SMAD family member 4): Myhre syndrome (OMIM:139210, 5/9)
- TRAIP (TRAF interacting protein): Seckel syndrome (ORPHA:808, frequent)
- TRIP11 (thyroid hormone receptor interactor 11): Odontochondrodysplasia (ORPHA:166272, very frequent)
- TRPS1 (transcriptional repressor GATA binding 1): Trichorhinophalangeal syndrome type 1 (ORPHA:77258, very frequent)
- TRPV4 (transient receptor potential cation channel subfamily V member 4): metatropic dysplasia (OMIM:156530, 2/2)
- TTC21B (tetratricopeptide repeat domain 21B): Jeune syndrome (ORPHA:474, frequent)
- WDR19 (WD repeat domain 19): Jeune syndrome (ORPHA:474, frequent); Senior-Loken syndrome (ORPHA:3156, occasional)
- ZMIZ1 (zinc finger MIZ-type containing 1): neurodevelopmental disorder with dysmorphic facies and distal skeletal anomalies (OMIM:618659)

Further genes annotated to more specific terms (22):
- RAD21 (RAD21 cohesin complex component)
- EVC (EvC ciliary complex subunit 1)
- RUNX2 (RUNX family transcription factor 2)
- MIA3 (MIA SH3 domain ER export factor 3)
- NEK1 (NIMA related kinase 1)
- SRCAP (Snf2 related CREBBP activator protein)
- EVC2 (EvC ciliary complex subunit 2)
- DYM (dymeclin)
- COL2A1 (collagen type II alpha 1 chain)
- RMRP (RNA component of mitochondrial RNA processing endoribonuclease)
- EIF2AK3 (eukaryotic translation initiation factor 2 alpha kinase 3)
- COG4 (component of oligomeric golgi complex 4)
- IFT52 (intraflagellar transport 52)
- EXT1 (exostosin glycosyltransferase 1)
- NPR2 (natriuretic peptide receptor 2)
- MRPS28 (mitochondrial ribosomal protein S28)
- MIR140 (microRNA 140)
- FLNA (filamin A)
- KIF15 (kinesin family member 15)
- LTBP3 (latent transforming growth factor beta binding protein 3)
- AIFM1 (apoptosis inducing factor mitochondria associated 1)
- BGN (biglycan)
